# hypodermal cell

Organism: Caenorhabditis elegans
Source: WormBase anatomy annotations
Further genes annotated only to more specific terms: 2861

primary cell type that forms the hypodermis.

Genes expressed here (85):
- aass-1 (Saccharopine dehydrogenase): WBPaper00055974
- abcf-3 (ABC transporter domain-containing protein): WBPaper00045601
- apx-1 (Anterior pharynx in excess protein 1;Delta-like protein;EGF-like domain-containing protein): WBPaper00035079
- argn-1 (Arginase): WBPaper00059575
- asp-6 (Aspartic protease 6): WBPaper00028758
- atgl-1 (PNPLA domain-containing protein;Patatin-like phospholipase domain-containing protein atgl-1): WBPaper00066161
- bed-3 (Zinc finger BED domain-containing protein 3): WBPaper00053777
- bet-1 (Bromodomain-containing protein bet-1): WBPaper00036007
- bicd-1 (Protein bicaudal D homolog): WBPaper00053617
- bus-5 (dTDP-D-glucose 4,6-dehydratase): WBPaper00049393
- C09F5.1 (BRICHOS domain-containing protein;BRICHOS domain-containing protein C09F5.1): WBPaper00053826
- C16E9.2 (DUF2045 domain containing protein;Transposase): WBPaper00055185
- C23G10.11 (Neuropeptide-Like Protein): WBPaper00040808
- cacn-1 (Splicing factor Cactin): WBPaper00045459
- cam-1 (Tyrosine-protein kinase receptor cam-1): WBPaper00053172
- ceh-38 (Homeobox protein ceh-38;One cut domain family member): WBPaper00041419
- chc-1 (putative clathrin heavy chain 1): WBPaper00004538
- clh-1 (CBS domain-containing protein): WBPaper00060925
- col-99 (Cuticle collagen 99;Putative cuticle collagen 99): WBPaper00053867
- crml-1 (CARMIL pleckstrin homology domain-containing protein): WBPaper00048569
- cyp-35B1 (CYtochrome P450 family): partial, WBPaper00038237
- daf-31 (N-alpha-acetyltransferase daf-31): WBPaper00045886
- dip-2 (AMP-dependent synthetase/ligase domain-containing protein;DMAP1-binding domain-containing protein): WBPaper00055562 | partial, WBPaper00055562
- edc-3 (DFDF domain-containing protein): WBPaper00055343
- elp-1 (Echinoderm microtubule-associated protein-like elp-1;HELP domain-containing protein): WBPaper00032363
- elt-1 (GATA-type domain-containing protein;Transcription factor elt-1): WBPaper00041419; WBPaper00042315
- fmo-4 (Flavin-containing monooxygenase): WBPaper00052994
- gcn-1 (TOG domain-containing protein): WBPaper00045601
- grh-1 (GRHL1/CP2 C-terminal domain-containing protein;Grainyhead-like protein 1 homolog;Grh/CP2 DB domain-containing protein): WBPaper00064942
- grl-5 (Ground-like domain-containing protein): WBPaper00061320
- grl-7 (Ground-like domain-containing protein): WBPaper00061320
- hmp-1 (Alpha-catenin-like protein hmp-1;Vinculin): WBPaper00003046; WBPaper00049309
- hmr-1 (Cadherin-related hmr-1): WBPaper00049309
- hpk-1 (Homeodomain-interacting protein kinase 1): WBPaper00043999
- hpo-9 (BTB/POZ domain-containing protein 9): WBPaper00062627
- hrpk-1 (Heterogeneous nuclear ribonucleoprotein K homolog): WBPaper00058673
- hsf-1 (Heat shock transcription factor hsf-1): WBPaper00060830
- icl-1 (Malate synthase): WBPaper00049478
- K10B3.1 (Small EDRK-rich factor-like N-terminal domain-containing protein): WBPaper00036040
- kin-20 (Casein kinase I isoform delta): WBPaper00059048
- kynu-1 (Kynureninase): WBPaper00056854
- lag-2 (Protein lag-2): WBPaper00035079
- let-805 (Fibronectin type-III domain-containing protein;SHOCT domain-containing protein): WBPaper00053697
- lin-23 (F-box domain-containing protein;F-box/WD repeat-containing protein lin-23): WBPaper00006497
- lin-3 (EGF-like domain-containing protein;Protein lin-3): WBPaper00038525
- lin-44 (Abnormal cell lineage protein 44): WBPaper00058926
- lnkn-1 (Protein linkin): partial, WBPaper00046064
- lrp-1 (Low-density lipoprotein receptor-related protein): WBPaper00059308
- micu-1 (Calcium uptake protein 1 homolog, mitochondrial): WBPaper00059203
- mir-53 (ncRNA): WBPaper00053778
- mir-57 (ncRNA): WBPaper00053778
- mml-1 (BHLH domain-containing protein;Protein WBSCR14 homolog): WBPaper00049450
- mob-4 (MOB-like protein phocein): WBPaper00061830
- mom-2 (Protein mom-2): WBPaper00043969
- mtm-6 (Phosphatidylinositol-3,5-bisphosphate 3-phosphatase MTMR6;phosphatidylinositol-3,5-bisphosphate 3-phosphatase): WBPaper00046089
- nck-1 (NCK (Non-Catalytic region of tyrosine Kinase) adaptor protein family): WBPaper00038275
- ndg-4 (Nose resistant-to-fluoxetine protein N-terminal domain-containing protein): WBPaper00044527
- nekl-3 (Serine/threonine-protein kinase nekl-3): WBPaper00046177
- nhr-23 (Nuclear hormone receptor family member nhr-23): WBPaper00060545; WBPaper00065319; WBPaper00066055
- nhr-25 (Nuclear hormone receptor family member nhr-25): partial, WBPaper00053355
- nhr-85 (Nuclear hormone receptor family member nhr-85): WBPaper00066094
- nmy-2 (Myosin-11): WBPaper00049309
- ogt-1 (UDP-N-acetylglucosamine--peptide N-acetylglucosaminyltransferase;protein O-GlcNAc transferase): WBPaper00046045
- pfd-6 (putative prefoldin subunit 6): WBPaper00055827
- pkc-3 (Protein kinase C-like 3): WBPaper00059266
- plin-1 (Perilipin-1 homolog): WBPaper00048536
- pry-1 (Axin-like protein pry-1): WBPaper00060779
- ptr-18 (Patched-related protein 18): WBPaper00061320
- rib-1 (Exostosin-1 homolog): WBPaper00050624
- rml-4 (NAD(P)-bd_dom domain-containing protein;dTDP-D-glucose 4,6-dehydratase): WBPaper00049393
- sax-7 (Fibronectin type-III domain-containing protein;Neuroglian): WBPaper00044290; WBPaper00055911
- selt-1.1 (Thioredoxin reductase-like selenoprotein T homolog selt-1.1): WBPaper00051003
- semo-1 (Methanethiol oxidase): WBPaper00058648
- sox-2 (HMG box domain-containing protein;Transcription factor sox-2): WBPaper00042262
- sqst-1 (ZZ-type domain-containing protein): WBPaper00046045
- sups-1 (SUppressor of Pkc-3 (pkc-3) Sterility): WBPaper00059266
- tcer-1 (Transcription elongation regulator 1;WW domain-containing protein): WBPaper00035189
- tes-1 (uncharacterized protein): WBPaper00064685
- tsp-14 (Tetraspanin-14): WBPaper00062426
- unc-23 (BAG domain-containing protein): WBPaper00048629
- unc-40 (Netrin receptor unc-40): WBPaper00044134
- unc-44 (AO66 ankyrin;Ankyrin-2;Trans-sialidase;UNC-44;ZU5 domain-containing protein): WBPaper00050654
- vha-12 (V-type proton ATPase subunit B 1): WBPaper00040818
- vwa-8 (ATPase dynein-related AAA domain-containing protein;VWFA domain-containing protein): WBPaper00059750
- wrt-2 (WaRThog (hedgehog-like family)): WBPaper00055389

Identifier: WBbt:0007846
Parent terms: is a epithelial cell; part of hypodermis
Child terms with annotated genes: hyp12 (703); hyp11 (588); hyp10 (292); hyp9 (91); hyp8 (705); PChR (1); PChL (1); hyp6 (660); hyp5 (654); hyp4 (536); hyp3 (498); hyp2 (927); hyp1 (480); hyp7 syncytium (174); seam cell (1310); hook hypodermal cell (3); hyp13 (2); XXX cell (525); ray structural cell (28); male tail tip cell (11)
